Organism: Schizosaccharomyces pombe
Source: Gene Ontology annotations
Aspect: molecular function
Evidence codes: EXP inferred from experiment; IBA biological aspect of ancestor; IDA direct assay; IEA electronic annotation

Genes annotated directly (6):
- asf1: enables, IEA; IBA
- crb2 (DNA repair protein): enables, EXP (has input hta2) PMID:18676809; EXP (has input hta1) PMID:18676809
- ofd2 (2-oxoglutarate-Fe(2+) oxygenase superfamily protein Ofd2): enables, IDA PMID:21949882
- pdp1 (PWWP domain protein Pdp1): enables, IDA PMID:22150589
- set9: enables, IDA PMID:15550243
- SPOM_SPAC1071.09C (putative DNAJC9 family protein): enables, IDA (has input hhf1) PMID:39878217; IDA (has input hht1) PMID:39878217; IDA (has input hht3) PMID:39878217; IDA (has input hhf3) PMID:39878217; 2 more

Genes annotated directly: enables, IBA (23):
abo1, abo2, ccp1, cnd1, hrp1, hrp3, ino80, mis16, mit1, nap1, nap2, pcf3, pob3, prw1, rtt106, sim3, spt2, spt6, ssr1, ssr2, swr1, tfg3, yaf9

Genes annotated directly: enables, IEA (5):
scm3, snf22, snf21, hat1, chp1

Complexes and other annotated entities (1):
- Chromatin assembly factor 1 complex: enables, IDA PMID:38376141

GO term: histone binding
Binding to a histone, any of a group of water-soluble proteins found in association with the DNA of eukaryotic or archaeal chromosomes. They are involved in the condensation and coiling of chromosomes during cell division and have also been implicated in gene regulation and DNA replication. They may be chemically modified (methylated, acetlyated and others) to regulate gene transcription.
Identifier: GO:0042393
Parent terms: is a protein binding
